Gene set: Orofaciodigital syndrome type 14 ORPHA:434179
Species: Homo sapiens
Database: Enrichr library Orphanet Augmented 2021
Set type: genes associated with a disease
Resource: http://www.orphadata.org/

Genes (101):
- NPIPB4 (nuclear pore complex interacting protein family member B4)
- NFX1 (nuclear transcription factor, X-box binding 1)
- ORC4 (origin recognition complex subunit 4)
- LRRC37A3 (leucine rich repeat containing 37 member A3)
- INTU (inturned planar cell polarity protein)
- MIPOL1 (mirror-image polydactyly 1)
- CFAP54 (cilia and flagella associated protein 54)
- BLOC1S6 (biogenesis of lysosomal organelles complex 1 subunit 6)
- KMT2C (lysine methyltransferase 2C)
- CYSLTR1 (cysteinyl leukotriene receptor 1)
- UBN2 (ubinuclein 2)
- TNRC6B (trinucleotide repeat containing adaptor 6B)
- NEK5 (NIMA related kinase 5)
- POU5F2 (POU domain class 5, transcription factor 2)
- ZNF587 (zinc finger protein 587)
- KANSL1 (KAT8 regulatory NSL complex subunit 1)
- FTO (FTO alpha-ketoglutarate dependent dioxygenase)
- HELB (DNA helicase B)
- MTRFR (mitochondrial translation release factor in rescue)
- OLA1P3 (OLA1 pseudogene 3)
- MAB21L3 (mab-21 like 3)
- FAM228B (family with sequence similarity 228 member B)
- ZNF814 (zinc finger protein 814)
- EFHC1 (EF-hand domain containing 1)
- ZNF611 (zinc finger protein 611)
- FAM227A (family with sequence similarity 227 member A)
- CCDC144BP (coiled-coil domain containing 144B, pseudogene)
- PHC3 (polyhomeotic homolog 3)
- CFAP92 (cilia and flagella associated protein 92 (putative))
- KIAA1328 (KIAA1328)
- SMG1P1 (SMG1 pseudogene 1)
- WDPCP (WD repeat containing planar cell polarity effector)
- EMSY (EMSY transcriptional repressor, BRCA2 interacting)
- ZNF562 (zinc finger protein 562)
- OPHN1 (oligophrenin 1)
- TOGARAM2 (TOG array regulator of axonemal microtubules 2)
- CCDC125 (coiled-coil domain containing 125)
- FSIP2 (fibrous sheath interacting protein 2)
- C2CD3 (C2 domain containing 3 centriole elongation regulator)
- REXO1L1P (REXO1 like 1, pseudogene)
- ODF2L (outer dense fiber of sperm tails 2 like)
- CYB5R5 (cytochrome b5 reductase 5 (putative))
- KPNA5 (karyopherin subunit alpha 5)
- FAM241A (family with sequence similarity 241 member A)
- ZNF891 (zinc finger protein 891)
- ZNF519 (zinc finger protein 519)
- AGO3 (argonaute RISC catalytic component 3)
- PGM5P2 (phosphoglucomutase 5 pseudogene 2)
- KMT2A (lysine methyltransferase 2A)
- ZNF70 (zinc finger protein 70)
- C15orf40 (chromosome 15 open reading frame 40)
- GNRHR2 (gonadotropin releasing hormone receptor 2 (pseudogene))
- TBC1D32 (TBC1 domain family member 32)
- ATXN2 (ataxin 2)
- SFT2D2 (SFT2 domain containing 2)
- ZC3H11D (zinc finger CCCH-type containing 11D)
- DPY19L2P2 (DPY19L2 pseudogene 2)
- VPS13B (vacuolar protein sorting 13 homolog B)
- BPTF (bromodomain PHD finger transcription factor)
- ASTN2 (astrotactin 2)
- ADAMTSL3 (ADAMTS like 3)
- RPAP2 (RNA polymerase II associated protein 2)
- EYS (EGF-like photoreceptor maintenance factor)
- CCDC122 (coiled-coil domain containing 122)
- SLC35E3 (solute carrier family 35 member E3)
- ATP9B (ATPase phospholipid transporting 9B)
- SPDYE16 (speedy/RINGO cell cycle regulator family member E16)
- FBXL20 (F-box and leucine rich repeat protein 20)
- CCDC30 (coiled-coil domain containing 30)
- ZNF713 (zinc finger protein 713)
- TIGD1 (tigger transposable element derived 1)
- MBD5 (methyl-CpG binding domain protein 5)
- FRK (fyn related Src family tyrosine kinase)
- KIAA2012 (KIAA2012)
- ZNF445 (zinc finger protein 445)
- SZT2 (SZT2 subunit of KICSTOR complex)
- ZNF26 (zinc finger protein 26)
- SMG1 (SMG1 nonsense mediated mRNA decay associated PI3K related kinase)
- MORC4 (MORC family CW-type zinc finger 4)
- SMG1P7 (SMG1 pseudogene 7)
- GON4L (gon-4 like)
- TMEM212 (transmembrane protein 212)
- LRCH3 (leucine rich repeats and calponin homology domain containing 3)
- POLR2J3 (RNA polymerase II subunit J3)
- CFAP69 (cilia and flagella associated protein 69)
- ADAM32 (ADAM metallopeptidase domain 32)
- METTL21A (methyltransferase 21A, HSPA lysine)
- NEDD4 (NEDD4 E3 ubiquitin protein ligase)
- CCDC144A (coiled-coil domain containing 144A)
- DDHD1 (DDHD domain containing 1)
- TBC1D8B (TBC1 domain family member 8B)
- HNRNPA1P54 (heterogeneous nuclear ribonucleoprotein A1 pseudogene 54)
- ASH1L (ASH1 like histone lysine methyltransferase)
- ASB3 (ankyrin repeat and SOCS box containing 3)
- HTN1 (histatin 1)
- PRRC2C (proline rich coiled-coil 2C)
- NOPCHAP1 (NOP protein chaperone 1)
- VPS53 (VPS53 subunit of GARP complex)
- AL023806
- NBPF9 (NBPF member 9)
- LRRC37A2 (leucine rich repeat containing 37 member A2)
